Compounds and their targets, Probes & Drugs
Organism: Homo sapiens

PD080769: HDAC3 (cellular pActivity 4.78); HDAC1 (cellular pActivity 8.1)
N-(4-aminobiphenyl-3-yl)nicotinamide: HDAC3 (cellular pActivity 4.95); HDAC2 (cellular pActivity 6.05); HDAC1 (biochemical pActivity 7.32; cellular pActivity 7.32)
PD082803: HDAC3 (cellular pActivity 5.16); HDAC1 (cellular pActivity 7.48)
PD084192: HDAC3 (cellular pActivity 5.19); HDAC1 (biochemical pActivity 8.0; cellular pActivity 8.0)
PD082191: HDAC3 (cellular pActivity 5.27); HDAC1 (biochemical pActivity 8.0; cellular pActivity 8.0)
PD215469: HDAC3 (cellular pActivity 5.57)
JPS035: HDAC3 (cellular pActivity 5.64); HDAC1 (cellular pActivity 5.6); HDAC2 (cellular pActivity 5.46)
PD173426: HDAC3 (cellular pActivity 5.66); HDAC1 (cellular pActivity 5.64); HDAC6 (cellular pActivity 5.7)
PD215475: HDAC3 (cellular pActivity 6.06)
PD171979: HDAC3 (cellular pActivity 6.12); HDAC6 (cellular pActivity 5.53); HDAC1 (cellular pActivity 6.14)
PD171982: HDAC3 (cellular pActivity 6.24); HDAC6 (cellular pActivity 5.78); HDAC1 (cellular pActivity 6.24)
PD155341: HDAC3 (cellular pActivity 6.26)
PD173427: HDAC3 (cellular pActivity 6.33); HDAC6 (cellular pActivity 5.84); HDAC1 (cellular pActivity 6.42)
PD215473: HDAC3 (cellular pActivity 6.43)
PD171980: HDAC3 (cellular pActivity 6.48); HDAC6 (cellular pActivity 6.38); HDAC1 (cellular pActivity 5.57)
PD155345: HDAC3 (cellular pActivity 6.49)
PD215471: HDAC3 (cellular pActivity 6.55)
PD171986: HDAC3 (cellular pActivity 6.55); HDAC1 (cellular pActivity 5.92)
PD155347: HDAC3 (cellular pActivity 6.85)
PD215477: HDAC3 (cellular pActivity 7.1)
PD155349: HDAC3 (cellular pActivity 7.14)
PD155351: HDAC3 (cellular pActivity 7.37)
PD155350: HDAC3 (cellular pActivity 7.42)
PD215483: HDAC3 (cellular pActivity 7.82)
PD215479: HDAC3 (cellular pActivity 7.96)
YX968: HDAC3 (degrader; cellular pActivity 6.39); HDAC8 (degrader; cellular pActivity 6.39)
PD083346: HDAC4 (biochemical pActivity 4.42); HDAC6 (biochemical pActivity 6.11; cellular pActivity 5.7); HDAC1 (biochemical pActivity 9.7; cellular pActivity 8.92)
PD119861: HDAC4 (biochemical pActivity 5.56); HDAC6 (biochemical pActivity 6.26)
PD187437: HDAC4 (biochemical pActivity 5.63); HDAC5 (biochemical pActivity 5.84); HDAC7 (biochemical pActivity 6.58)
PD180103: HDAC4 (biochemical pActivity 6.02); HDAC7 (biochemical pActivity 5.85); HDAC5 (biochemical pActivity 6.68)
PD083384: HDAC4 (biochemical pActivity 6.05); HDAC8 (biochemical pActivity 8.27); HDAC2 (biochemical pActivity 10.22)
PD217263: HDAC4 (biochemical pActivity 6.05; cellular pActivity 6.05)
PD217708: HDAC4 (biochemical pActivity 6.11; cellular pActivity 6.11); HDAC6 (biochemical pActivity 5.48; cellular pActivity 5.48)
PD084637: HDAC4 (biochemical pActivity 6.2); HDAC8 (biochemical pActivity 8.23); HDAC2 (biochemical pActivity 9.89)
PD217128: HDAC4 (biochemical pActivity 6.28; cellular pActivity 6.28); HDAC6 (biochemical pActivity 5.19; cellular pActivity 5.19)
PD217065: HDAC4 (biochemical pActivity 6.28; cellular pActivity 6.28); HDAC6 (biochemical pActivity 5.49; cellular pActivity 5.5)
PD216847: HDAC4 (biochemical pActivity 6.4; cellular pActivity 6.4)
PD216988: HDAC4 (biochemical pActivity 6.92; cellular pActivity 6.92)
PD080688: HDAC4 (biochemical pActivity 7.09); HDAC2 (biochemical pActivity 10.4); HDAC8 (biochemical pActivity 7.27)
PMID29671355-Compound-47c: HDAC4 (biochemical pActivity 7.31; cellular pActivity 6.82)
